Organism: Xenopus tropicalis
Source: Alliance of Genome Resources disease annotations
Evidence codes: IEA electronic annotation

Associated genes (1):
- eif2b2 (eukaryotic translation initiation factor 2B subunit beta): implicated via orthology, IEA based on EIF2B2 (Hsa)

Disease: leukoencephalopathy with vanishing white matter 2
A leukoencephalopathy with vanishing white matter that has material basis in homozygous or compound heterozygous mutation in the EIF2B2 gene on chromosome 14q24.
Identifier: DOID:0070373
Synonyms: VWM2
Parent terms: is a leukoencephalopathy with vanishing white matter
